Organism: Homo sapiens
Source: ChEA3 tissue library, lymphatic
Content: genes co-expressed with the factor in samples of this tissue

Co-expressed genes (300):
ARPP21, CHRNA3, OR10T1P, EI24P2, PRSS59P, RAD23BP1, TRBV5-7, RP11-114N19.5, OR10K2, ABCF2P2, PITPNM2, NMNAT1P1, CD1A, SATB1, AOX3P, VWC2L, IGHVIII-38-1, USP32P3, CD8B2, RPL7P45, TFDP2, OR10T2, PCSK5, RP11-666F17.2, IGHVIII-44,
TSHR, RPL17P3, TRAJ38, AC007253.1, OPALIN, GPRASP3P1, TRAJ11, TCF12, LEF1, IGHV3-19, SNRPFP2, PTCRA, TRBC2, IGHV3-37, GAPDHP37, MTCO2P1, AL109927.1, TERT, GAL3ST4, HSPA8P3, SH3GL3, NPY, TRBV3-2, DRP2, HNRNPA3P11,
UGT3A2, ELOVL4, MTA3, RP11-17E4.1, SNRPGP18, ABCG4, BHLHE23, EPHB6, SLC7A3, IGHVII-43-1D, GJB6, RP11-127H13.1, TENM1, MCHR1, TRAJ13, TRAJ40, TRBV8-2, MED13L, MAP1A, CD1B, TRBV30, SOX4, TRBV15, TRAJ51, E2F2,
SH2D7, YBX1P3, RP11-126O22.8, DNTT, TRBV6-7, CD1E, ADGRB2, TRBV4-2, BCL11B, KRT17P1, CALN1, SCAI, PLCL1, GSE1, AC006994.1, TRBV5-5, GRAP2, GULOP, CEP128, TRBV4-3, PXYLP1, RP11-764I5.1, SMPD3, MDM4, MSI2,
TRBV5-6, RP11-524C21.1, TRBV1, CD8B, RP11-310A13.2, MTND5P15, LDHAP2, TRAJ45, MKI67, NAT14, TRBV12-4, RP11-723O4.6, LDLRAD4, TRBV12-3, HDAC7, ARL5C, MORF4L1P5, IGHV3-42, CAMK4, ZNF496, ATP6V1G1P6, RP11-670E13.3, PTP4A2, ZNF70P1, GS1-111G14.1,
FOXO6, CCR9, TRAJ5, RPL35AP18, RP11-814E24.1, PPATP2, LETM1, TRAV26-2, TRBV12-5, PPP1R1C, TBC1D19, RAG2, THEMIS, TRAJ6, EXOC7P1, AE000661.36, H2BC12L, MOB1B, ITPR2, CHD1, RNASEH2B, SLC9C1, TRAJ14, TRAJ1, CDK6,
H2AC20, PLXDC1, TRAJ26, H2AC8, NUCB2, DUTP2, TRAV40, PRKCG, RPL21P23, RP11-536C10.3, UHRF1, TRBV13, CIB2, TRBJ1-5, IKZF2, VDAC1P13, NSD2, KRT18P29, TTK, PTK7, RP11-241J12.1, AC006042.8, FBXL12, STMN1, TCF7,
TRAV41, TRBV6-6, TRBV6-2, TRAJ7, RP11-311H10.7, H2BC7, TMEM196, RP1-125I3.4, H2AC14, RP3-509L4.3, TRAV37, CBX2, PAFAH2, RP11-757H14.2, RAG1, IGHVII-40-1, FAM106A, TRAJ20, HSPA8P20, TRBV26, TRBV8-1, ADA, NREP, IGHVIII-25-1, RP11-239C9.1,
RP11-374M1.9, RP11-16L9.1, RP11-123C21.3, KCNG3, ASPM, H2BC5, CYP2U1, ZNF280D, TRAJ31, SETP9, TRBV20-1, TRBV9, IL36A, AOX2P, GABRA3, H2BC4, PCNPP4, OSBPL5, H2AC19, SAMD1, RP11-151M7.1, DAPK1, BAHCC1, FAM106C, SUMO2P14,
H2AC16, RP11-402K9.1, NEIL3, EDEM1, TRBV23-1, NLGN4X, RP11-351O1.3, H3C10, TRAJ28, AB019438.66, RP11-447H19.4, SSTR3, CCDC171, TNRC6C, CD3G, TRBV6-5, H2BC17, H2BC13, ANAPC1P1, TRAJ22, MAL, CUX1, IRS1, TRBV17, IGHV1-14,
IGHV7-40, GFI1, AGTR2, KLF13, UMODL1, TRBV6-1, ADORA2A, CH17-39B16.2, PI4KA, MYB, BEST3, CEP70, TMPO, PELI2, ABT1P1, INTS1, CDY4P, TRBV7-7, H2BC14, ABCD3, ARID2, TRBV10-3, PAXIP1, HOMER2P2, NOTCH3,
PTAR1, OR10K1, SBK1, LAIR1, HNRNPA1P76, COX5BP3, YOD1, CTB-179I1.1, H2BC27P, TRAJ61, H2BC9, TTC7A, RP11-167P22.4, CD4, MPHOSPH9, TOP2A, RP11-576C2.1, TRBV7-4, AXIN2, H2BC26, GLCCI1, RP11-31H5.1, KCNA2, CTCF, AC114776.1

Transcription factor: SRY (sex determining region Y)
